# hsa-miR-638

Organism: Homo sapiens
Source: Harmonizome dataset MiRTarBase microRNA Targets
Set type: microRNA
Association: target gene-microRNA associations from low-throughput or high-throughput microRNA targeting studies
Measurement: association by data aggregation

microRNA 638. microRNAs (miRNAs) are short (20-24 nt) non-coding RNAs that are involved in post-transcriptional regulation of gene expression in multicellular organisms by affecting both the stability and translation of mRNAs. miRNAs are transcribed by RNA polymerase II as part of capped and polyadenylated primary transcripts (pri-miRNAs) that can be either protein-coding or non-coding. The primary transcript is cleaved by the Drosha ribonuclease III enzyme to produce an approximately 70-nt stem-loop precursor miRNA (pre-miRNA), which is further cleaved by the cytoplasmic Dicer ribonuclease to generate the mature miRNA and antisense miRNA star (miRNA*) products. The mature miRNA is incorporated into a RNA-induced silencing complex (RISC), which recognizes target mRNAs through imperfect base pairing with the miRNA and most commonly results in translational inhibition or destabilization of the target mRNA. The RefSeq represents the predicted microRNA stem-loop. [provided by RefSeq, Sep 2009] (NCBI Entrez Gene Database, 693223)

Genes (1):
- OSCP1 (organic solute carrier partner 1)

Link: http://mirtarbase.mbc.nctu.edu.tw/php/detail.php?mirtid=MIRT035529
